Disease: Sickle Cell Trait
Species: Rattus norvegicus
Database: Rat Genome Database disease ontology annotations
Description: The condition of being heterozygous for hemoglobin S.
Identifier: DOID:9005828
Synonyms: Sickle Cell Traits
Parent terms: is a sickle cell disease
Evidence codes: ISO sequence orthology

Genes annotated directly (1):
- Hp (haptoglobin): ISO PMID:19023114; ISO PMID:21595649
